# BL1778 (C21orf7)

Organism: Homo sapiens
Source: Harmonizome dataset NURSA Protein Complexes
Set type: protein complex
Association: protein-protein complex associations by identification of protein in complex recovered using IP-MS
Measurement: protein complex by immuno-precipitation followed by mass spectrometry

Genes (46):
ACADVL, ACTB, ARL1, C1orf226, C4B, CCT6A, CCT8, DDB1, DDX19A, EIF4A3, ENDOD1, FLNA, GAK, HRNR, HSP90AA1, HSP90AB1, HSPA1L, HSPA5, HSPA8, HSPB1, HSPD1, IQGAP1, LMNA, MAD1L1, MYL12B,
MYL6B, NACC1, NOS1AP, PCBP1, PCMT1, PRDX1, PRKDC, PTMA, RAB3IP, RPL12P38, RPL7, RPS4X, S100A13, SCRIB, SNRPB, TRIM21, TUBB, VCAN, VIM, XRCC6, YAE1
